# GO0046716 muscle cell homeostasis

Organism: Rattus norvegicus
Source: miEAA, miRWalk GO mature

microRNAs (2):
- rno-miR-122-5p
- rno-miR-499-5p
